Phenotype: Occipital meningocele
Species: Homo sapiens
Database: Human Phenotype Ontology gene annotations
Description: A herniation of meninges through a congenital bone defect in the skull in the occipital region.
Identifier: HP:0002436
Parent terms: is a Meningocele
Child terms with annotated genes: Occipital myelomeningocele (1)

Genes with this phenotype in their diseases (8):
- COL18A1 (collagen type XVIII alpha 1 chain): Knobloch syndrome 1 (OMIM:267750, 1/1)
- CPLANE1 (ciliogenesis and planar polarity effector complex subunit 1): orofaciodigital syndrome type 6 (OMIM:277170, 2/12)
- DHRS3 (dehydrogenase/reductase 3): craniosynostosis-scoliosis syndrome (OMIM:621499, 1/3)
- GLI2 (GLI family zinc finger 2): holoprosencephaly 9 (OMIM:610829, 1/4)
- KIAA0586 (KIAA0586): short-rib thoracic dysplasia 14 with polydactyly (OMIM:616546, 3/8)
- PTCH1 (patched 1): holoprosencephaly 7 (OMIM:610828, 1/4)
- SMO (smoothened, frizzled class receptor): Curry-Jones syndrome (OMIM:601707, 1/10)
- WNT7A (Wnt family member 7A): phocomelia, Schinzel type (OMIM:276820, occasional)

Further genes annotated to more specific terms (1):
INPP5E
